sucrose:proton symporter activity
Dictyostelium discoideum, Gene Ontology annotations

Enables the transfer of a solute or solutes from one side of a membrane to the other according to the reaction: sucrose(out) + H+(out) = sucrose(in) + H+(in).

Identifier: GO:0008506
Synonyms: sucrose:hydrogen symporter activity
Parent terms: is a carbohydrate:proton symporter activity; is a sucrose:monoatomic cation symporter activity
Aspect: molecular function
Evidence codes: IBA biological aspect of ancestor

Genes annotated directly (2):
- DDB_G0267582 (hypothetical protein): enables, IBA
- DDB_G0276801 (hypothetical protein): enables, IBA
